Organism: Homo sapiens
Source: Harmonizome dataset GO Biological Process Annotations 2025
Set type: biological process
Association: gene-biological process associations from curated gene annotations
Measurement: association by literature curation

Genes (12):
ARL2, EIF6, EP300, HIF1A, JMJD8, MAP4K2, OGT, PRKAG1, PRKAG2, PRKAG3, SLC2A6, ZBTB7A

Gene set: regulation of purine nucleotide catabolic process
Any process that modulates the frequency, rate or extent of the chemical reactions and pathways resulting in the breakdown of purine nucleotides. (Gene Ontology, GO_0033121)
Link: http://amigo.geneontology.org/amigo/term/GO:0033121
